Organism: Homo sapiens
Source: ChEA3 tissue library, fibroblast
Content: genes co-expressed with the factor in samples of this tissue

Co-expressed genes (300):
GRHL2, ADGRV1, N4BP3, CA14, CXADR, RIMS4, KIF21B, RAB11FIP4, CBX2, CCDC88C, SALL2, ADD2, LIN28A, EIF4BP9, BEND4, ACVR2B, GALNT17, CTAGE7P, SNRPN, GCNT2, F11R, IGF2BP1, CACNA1B, VASH2, SINHCAF,
PHC1, CECR2, TRIM71, FAM169A, FGFR2, PDZD4, ZFP42, MYCN, LCK, GRB7, GNG4, HOOK1, FZD3, RP5-862P8.2, SORL1, FAM178B, FGFR4, WNK2, CD24, P2RY1, ZSCAN10, RCOR2, TUBB2B, AIF1L, GRID2,
SALL4, LRATD2, KCNG3, CBLC, GABRB3, EPHA1, ZNF525, IL17RD, AP1M2, CAMKV, GRK3, PIM2, AASS, PREX2, CELSR3, GLDC, IGSF9B, ZPLD1, LIN28B, DENND1C, KCNQ2, TC2N, PRKCQ, NPY1R, TMEM125,
VRTN, SPTBN2, GPC2, KCNK5, IQGAP2, ATCAY, GPRIN2, CCNB1IP1, EHMT2, PALD1, TMEM151B, BNIP3P9, FHIP1A, KDF1, DNMT3B, TTLL4, JARID2, TUNAR, JPH3, USP44, THEMIS, KLHDC7A, CRYGFP, MEX3A, PRSS50,
STK26, KIF26A, JADE1, IGDCC3, CTSV, MDN1, RP4-673D20.6, TLCD3B, SCNN1A, IGSF21, ARHGAP8, MAP7, PHF21B, GPR27, SACK1F, WSCD1, LLGL2, ARID3B, CHD7, MBTD1, SEPHS1, CGN, PLEKHG6, ESRP1, ADCY1,
COBL, PPP1R16B, CRIPTO, PLA2G3, VWDE, CDK18, SOCS7, SEMA6A, PRSS8, HLA-DOA, ZIC2, NANOG, SYT13, SYT6, PRSS45P, TRIM24, SELENOV, TET1, CLDN6, LONRF2, KNOP1, PROKR1, TAFA4, CRIP3, CCNJL,
TEX15, RP11-554D14.2, RBM47, B3GALT1, NKAIN1, ENTREP1, SPINT1, FOXD3, MAL2, PLEKHG4B, FHDC1, SET, KDM1A, PCDH1, CORO2A, YBX2, AQP4, CACNG5, TENT5B, B3GAT1, RCC2, LARGE2, ZDHHC22, STRBP, PATZ1,
ARFGEF3, SOX13, CDH3, RAC3, CNMD, JPH1, SLFN13, NELL2, MYOM1, DCP2, NSUN7, CDS1, DSG2, LHFPL4, CHST4, KLHL23, CRMP1, SLC7A3, AFDN, PMPCA, CDH1, CAMSAP3, CGNL1, ZNF678, IGSF9,
VANGL2, SEMA4D, TTC9, EPB41, ZNF121, CBS, CYCSP35, PAIP2B, GRIK5, PLEKHH1, DUSP16, TJP3, NUP210, TLE1, FLJ42102, PIF1, KIRREL2, PIPOX, PROM1, TERF1, KDM5B, UNC13A, SLC16A1, HIC2, RIMS3,
CENPV, FAM131B, WNK3, LRRN1, DOC2B, UGT3A2, SBK1, GARNL3, NBEAL2, CTD-2206N4.4, TDRP, NALF2, NLGN4X, RP11-568K15.1, POLR3G, HMGCR, ADRA2B, KNDC1, MYO5C, CACNA2D2, LSR, KDR, DPYSL5, ADGRL1, USP28,
PTPRZ1, PCSK9, RP11-255H23.2, HTR2C, ZSCAN2, PNMA3, SCG3, POU2F1, DSC2, FRAT2, ZNF826P, ZNF253, FGFBP3, PDE7A, CH17-60O17.11, IGHVII-44-2D, KDM6A, DIPK1B, NIPSNAP1, EPCAM, COL26A1, FREM2, TNFRSF8, HTR7, GOLGA2P7,
CRYBG2, SMPDL3B, NMRK2, NISCH, PCDH11X, KIF1A, LRRC8B, PPM1E, CKMT1B, GLS2, MFSD6L, MAD2L2, RP11-680E19.1, ARHGAP45, MARCKSL1, HCN4, LRRC61, ROR1, ZNF204P, PROKR2, ARHGAP4, CUX2, AC005176.2, GAL3ST3, PPM1H

Transcription factor: ZNF74 (zinc finger protein 74)
